HSPB8
Homo sapiens, Enrichr library BioPlex 2017

Set type: proteins that physically interact with the named protein or belong to its complex
Resource: http://bioplex.hms.harvard.edu/

Genes (15):
ACAD11, ALMS1, BAG3, BRCA2, EEF1A2, EXPH5, KCTD13, LONRF2, NUDT12, RFX1, SACK1H, SETD2, VWA8, WDR20, ZNF92
